Disease: Teebi hypertelorism syndrome
Species: Rattus norvegicus
Database: Rat Genome Database disease ontology annotations
Description: A syndrome characterized by hypertelorism, prominent forehead, thick eyebrows, and short nose with broad and depressed features.
Identifier: DOID:0081073
Synonyms: brachycephalofrontonasal dysplasia; Hypertelorism, Teebi type; Teebi Syndrome
Parent terms: is a syndrome; is a Congenital Foot Deformities; is a Hypertelorism; is a Congenital Hand Deformities; is a Multiple Abnormalities; is a Craniofacial Abnormalities
Child terms with annotated genes: Teebi hypertelorism syndrome 1 (2); Teebi hypertelorism syndrome 2 (1)
Evidence codes: ISO sequence orthology

Genes annotated directly (1):
- Specc1l (sperm antigen with calponin homology and coiled-coil domains 1-like): ISO from ClinVar PMID:28492532

Further genes annotated to more specific terms (2):
Cdh11 Mid1
